Organism: Homo sapiens
Source: ChEA3 tissue library, urinary
Content: genes co-expressed with the factor in samples of this tissue

Co-expressed genes (300):
RBM10, PELP1, POLD1, TRIM28, STRN4, XRCC3, MAZ, GPSM1, KIF7, MBD3, MTA1, DUSP8, DUS3L, GTF3C5, CTB-50L17.10, LRP3, H2AX, AXIN1, CSNK1G2, ISL2, DHX30, IRF2BP1, FBXL19, GNL1, CDT1,
B3GALT6, MAP2K2, FBRSL1, TELO2, ADAT3, GTPBP3, SRRT, RPL18, ZNF282, AMH, TMEM121, NOC2L, DOT1L, PRR7, E2F1, H1-10, RBM42, EIF3G, NPAS1, ENTR1, PAGR1, CSK, CERS1, SAMD1, DDX54,
SAMD11, TMEM201, USP11, MCM7, PRRT4, ZNF787, MED24, SSBP4, DPF1, PPP4C, FZD9, SBF1, ADGRL1, FBL, PAXX, TIMM44, POLRMT, THOP1, KDM5C, RPS15, TSEN54, KRI1, NAT14, CTU1, UBE2S,
EDC3, REEP2, SNAPC4, ZNF48, RHBDD3, WIZ, BRAT1, SETD1A, MAP3K10, CBX2, ARHGAP39, KHSRP, SCAF1, LLGL1, TBL3, UBE2O, DCAF15, ZNF579, DNAAF5, SENP3, KATNB1, ANKRD13B, TRABD, TMEM161A, LRRC47,
ADAM11, MVB12A, STK11, MEN1, MIIP, PIAS4, EN2, NOC4L, PRR14, ZNF768, GEMIN4, SMIM45, FAM171A2, PANK4, CCAR2, DHX34, NELFB, ZNF512B, TCF3, CSNK1E, DRD4, MNX1, BTBD2, CASKIN1, TTLL12,
TCOF1, P2RY11, PRCC, DVL2, SPINDOC, FARSA, NKX3-2, SP9, CHAF1A, DUS1L, WDR18, CHERP, CC2D1A, FXR2, RFX1, NKX2-5, KIF22, SGTA, FOXB1, ARHGDIA, CDK16, PRRC2A, YDJC, LRFN1, TBKBP1,
CAPN15, PPP2R3B, CDC34, GRK6, ZMYND19, U2AF2, BRSK1, KCTD15, PPAN, MAPK8IP2, SMARCA4, TLX3, SF3A2, HIC2, TEDC2, MAP2K7, RNF40, GMEB2, C1orf35, CFAP119, AGAP3, PKMYT1, DAXX, NKX2-4, SNRPA,
CTXN1, PHF13, REXO1, NUBP2, ISYNA1, HSPBP1, MAP1S, PDXP, RASL10B, SARS2, ENTREP3, TIGD5, BCL2L12, CBARP, DEAF1, SMARCB1, EPHA8, HMX1, UBE2J2, PPP5C, TIMM29, BRD3, POLD2, DLX4, MYBBP1A,
RAVER1, FBRS, CKB, DXO, WRAP73, CENPV, WNK2, PUSL1, SYMPK, GRAMD1A, UHRF1, WDR5, RPL36, RPL18A, GATAD2A, OTUD5, CHTF18, LBX1, HCFC1, PRMT1, BAP1, TLE3, TRIM11, ADAMTS13, ZNF777,
PRR22, PPRC1, NPPC, NEUROG2, KLHL17, CCDC22, SCARF2, UNK, CDK11B, YY1, NLE1, DVL1, LRWD1, TBC1D10B, CBX8, MCM2, FGD1, SCRIB, SKI, MRPL4, ABHD17A, MKS1, CA5BP1, VARS1, RP11-578F21.10,
PITX3, LHX2, BTBD6, SUPT5H, DDX56, KAT2A, AARS2, DDX39A, CEP131, TRMT1, RNF126, MRPS34, EDC4, ALYREF, TEDC1, FASTK, EIF3B, RAC3, NT5C3B, ZNF580, FOXO3B, MCRS1, RBM14, NOP2, ERFE,
GATA4, GBX1, ZBTB17, ZC3H4, PTBP1, MLST8, SART1, HNRNPL, ATAD3A, ANKRD11, NPTX1, SNAP47, ZNF689, SAC3D1, NAA10, SNRPB, C19orf81, USP22, PIM3, CCHCR1, KMT2B, MED26, DPYSL5, BYSL, MZT2B

Transcription factor: HES4 (hes family bHLH transcription factor 4)
